PMC4149353-pone.0102909.s008.xlsx-S Nigra PD UP sig-Name
Homo sapiens, Enrichr library Rummagene signatures

Study: PMC4149353
Set type: gene sets mined from supplementary tables of open-access papers
Resource: https://rummagene.com/

Labelled up (508):
ACTL6B, HCFC1R1, SERTAD1, TMEM97, KLF2, PRR35, ATP5F1D, LRRC38, DNASE1L2, FOXL2, HIGD1B, NANOS2, SLC6A12, TEKT5, FAM3D, LKAAEAR1, TRIB3, SULT2B1, RNF17, CFC1, CCL26, CCDC74B, POLR2J2, RAB26, CENPP,
MYO15A, GPR4, ARC, FAAP20, NXF2B, H4C6, H4C5, TEAD4, KISS1R, HAPLN4, GPR26, NHERF2, SKAP1, SPRR2E, RFLNA, SPINK8, CALB2, MAP7D2, LTA, PAQR9, NAALADL1, BARHL1, PRSS3, VSIG8, KLK4,
KRT6C, SPRR2G, ASB9, SYNE4, KRTDAP, FBXW4, SELE, CA11, GABRD, CA1, IFI27, CHST4, CGB8, KRTAP5-10, H4C3, HSPB3, SCN1B, PTMS, H4C11, RASSF7, B3GNT8, PNLDC1, SPRR2A, S1PR4, NLRP4,
MLPH, CT45A8, CD8B2, DPEP2, POMC, COMTD1, INSRR, CFD, STON1-GTF2A1L, FOXD4L3, HMX1, CFAP92, TNNC1, CD244, MYRFL, SYT7, FGFR4, CLDN5, CT45A10, VMO1, HLA-DQA1, AVPR2, H4C13, CRTAM, EFCC1,
PMF1-BGLAP, SYN1, FAM163A, DQX1, SCX, H4C2, LHB, SNX31, TNIP3, EPN3, CACNA1I, SERPINH1, DPEP1, HSPB1, LRRC71, MVD, WNT6, PCSK9, FOXD4L6, AKR1C1, MEIG1, HOXC5, HLA-DQA2, CIDEA, SOHLH1,
LY6G6D, MAB21L2, SLC22A14, HBD, KCNA1, OSGIN1, CRNN, ZNF683, KCNQ5, F10, TBX5, DEFA5, STBD1, RBM14-RBM4, TNFRSF4, BPI, SEMA3A, STARD10, IER5L, CCDC74A, TMEM74B, MT1X, SYT2, OC90, FABP3,
KRTAP5-7, CDA, CCR10, CKS2, MX2, ABCA4, GZMB, IL34, SPRR2B, LY6E, SDR16C5, CT45A7, H4C14, ZP1, PRB4, CATSPERZ, TRIM29, TMEM92, SCT, PHYHIP, MIA, RBM14, PRSS1, APOA1, MICB,
IFI44L, CARTPT, WFIKKN1, NXF2, NTRK1, FOXD4L5, SV2B, GRAPL, VEPH1, NEUROD2, PRPH, IL3RA, ZGLP1, KLRC1, SLC7A9, AMER3, MCRIP2, ODAD3, HOXB4, LIME1, POLR2J3, SIGLECL1, GZMK, H1-2, TMEM160,
H4C9, GRM4, CFC1B, MME, CGB2, FTCD, CT45A1, KCNK15, ST8SIA2, TAFA1, PLA2G10, EGR4, RRAD, PKN3, FNDC11, H4C4, SLC17A6, TUBAL3, CGB3, PDZK1IP1, FABP6, CRYBA2, H4C8, CPNE9, ELMO3,
ADAD2, HOXA7, FOXD4L1, CENPS-CORT, SNCG, SIGLEC1, NOXO1, MT2A, HOXC4, KLK10, MAST1, PVALB, PKLR, FGF17, EIF1AY, RPS26P11, USP9Y, PAX2, LRIT2, DMKN, NPC1L1, SOX18, RNF208, CT45A5, CRYBB3,
NOS3, IMPDH1, ANKRD34C, AKR1C3, EGFL7, PRH1, NXPH4, EIF1AX, ISYNA1, DNAJB1, CELSR1, PLA2G3, CRH, TPST2, SMPDL3B, TTR, PMF1, SLC13A1, CHAC1, EVA1B, IGLON5, PRH2, CENPS, F12, SMTNL2,
MCEMP1, CGB7, CCDC102A, ANO3, GRIK1, KLRC4-KLRK1, MYL4, SPRR2D, GIPC3, EFNA3, SIGIRR, H4C1, SPINK2, POU4F2, HSPB9, NLGN4Y, GNG11, SPR, KRT18, GRAP, SLC4A11, TULP2, FOXQ1, EBP, KDM5D,
CTXN3, INSM2, BCL11A, PRB2, GZMM, FBLN7, CPLX1, CRP, ZPLD1, TMSB4X, EIF4EBP1, TNNI3, CGB1, GALNT9, SPRR2F, RHOV, DOK2, KCNC1, KRT6A, HSPA1B, RASGRP1, SRRM3, DOC2A, TEX29, ELAVL4,
PRSS2, LDHC, REP15, SAC3D1, MESP2, LY6K, NUPR1, GCHFR, FOLR1, SBSN, CCL27, RPS26, RPS4X, BST2, FOXD4, TLCD3B, LMNTD2, MMP8, CBY3, SFTPD, CYP3A5, TNFRSF18, GLIS1, MC1R, PERM1,
KLF4, DOK7, MX1, EFHD2, SPTSSB, S100A6, CT45A3, CA5A, CRACR2B, HOXA2, LAMP5, GP6, SHH, PRB3, ZNF385B, PTH1R, SLC1A7, ABTB3, POLR2J, TAMALIN, TPSAB1, BIRC7, CT45A6, SLC25A41, DDX3Y,
KCNC2, SIGLEC24P, GZMH, SYT13, KCNK3, FHAD1, KLRC4, ULBP3, PCP2, TMPRSS5, PSCA, CCDC34, TNFRSF25, HBQ1, VNN1, RASIP1, SMAGP, GABRE, STYK1, C2CD4B, COX7A1, MS4A15, SNCB, PBX4, KRTAP5-2,
STON1, DEFB1, HOXA4, CHST8, HSD11B2, FBXL15, HOXC6, ZMAT4, ID1, S100A4, CD3E, PRB1, H4C15, PRSS3P2, ISG15, FAM186A, ULBP1, LPCAT4, AKR1C4, RIPOR3, HOXA3, EIF4E1B, CT45A2, ANKRD37, ESPN,
HBB, ANXA13, CLEC3B, LEMD1, PCSK1N, CLDN22, H4C12, PCDH11X, NXPH2, MSX1, H4C16, CDC42EP5, IFI27L2, CGB5, MRPS6, ROPN1L, VSIG2, GABBR2, ULBP2, HOXA5, CNGA1, RCVRN, UPP1, RTBDN, CNFN,
CYSRT1, HYAL3, IL27RA, FXYD2, TMC4, MDGA2, TWIST1, TPSB2, NGEF, CABP1, SMCO2, KRT6B, MICA, CLEC2L, CD8B, NLGN4X, GNB3, IL33R, MROH6, SLC29A2, BICDL2, GNGT2, PDLIM1, HOXB5, IFI27L1,
CT45A9, FAM167B, MISP, RBFOX3, ANPEP, ANXA2R, SIRAL2, NKAPL, VEGFD, HGFAC, CAPN12, FOXD4L4, CASP12, ST6GALNAC5, S100A10, KCNT1, FAM110A, STAC2, TRARG1, KIF1C, SERPINE1, UTY, CD8A, PALM3, KLRK1,
CNGB3, RHOXF1, AKR1C2, GUCY2D, CREB3L3, OVCA2, PIP5KL1, PCDH11Y
